autosomal dominant auditory neuropathy 1
Rattus norvegicus, Alliance of Genome Resources disease annotations

An autosomal dominant nonsyndromic deafness characterized by preservation of outer hair cell function and abnormal or absent auditory brainstem responses that has material basis in heterozygous mutation in the DIAPH3 gene on chromosome 13q.

Identifier: DOID:0060690
Synonyms: auditory neuropathy, nonsyndromic dominant; AUNA1; DIAPH3-RELATED CONDITION; NSDAN
Parent terms: is a autosomal dominant nonsyndromic deafness; is a Auditory Neuropathy
Evidence codes: IEA electronic annotation

Associated genes (3):
- Diaph1 (diaphanous-related formin 1): implicated via orthology, IEA based on dia (Dme)
- Diaph2 (diaphanous-related formin 2): implicated via orthology, IEA based on dia (Dme)
- Diaph3 (diaphanous-related formin 3): implicated via orthology, IEA based on DIAPH3 (Hsa), Diaph3 (Mmu), dia (Dme)
